Organism: Homo sapiens
Source: DSigDB
Evidence: ChEMBL activity

Targets (1):
- TSHR (thyroid stimulating hormone receptor): Potency 501.2 nM

Compound: Levosalbutamol
